# positive regulation of germ cell proliferation

Organism: Caenorhabditis elegans
Source: Gene Ontology annotations
Aspect: biological process
Evidence codes: IMP mutant phenotype

Any process that activates or increases the frequency, rate or extent of germ cell proliferation.

Genes annotated directly (4):
- atx-2 (Ataxin-2 homolog;Sm domain-containing protein): involved in, IMP PMID:15342467
- glp-1 (glp-1/Notch intracellular domain): involved in, IMP PMID:25552605
- hop-1 (Presenilin hop-1): involved in, IMP (happens during WBls:0000057) PMID:29242286
- pab-1 (Polyadenylate-binding protein): involved in, IMP PMID:15342467

Identifier: GO:1905938
Synonyms: up regulation of germ cell proliferation; up-regulation of germ cell proliferation; upregulation of germ cell proliferation
Parent terms: is a positive regulation of cell population proliferation; is a positive regulation of multicellular organismal process; is a regulation of germ cell proliferation
Regulates: positively regulates germ cell proliferation
